Organism: Homo sapiens
Source: ChEA3, GTEx co-expression library
Content: the 300 genes whose expression follows the factor's most closely across GTEx samples

Co-expressed genes (300):
PANTR1, PHACTR3, CTNND2, NPAS3, KCNJ10, OMG, PCDH9, SCD5, GPRC5B, GDF1, GPM6B, POU3F2, FAM181B, BCAN, OLIG2, HEPACAM, PHYHIPL, MTSS2, AMER2, FAM168A, CACNG7, NLGN3, ASPHD1, BAALC, GRM3,
KLHL32, CLIP2, C12orf76, OLIG1, MIR9-2HG, CDH20, LINC01114, ENOPH1, ARNT2, CSPG5, GNAO1, MT3, C18orf32, KBTBD11, PLEKHB1, PEA15, TMEFF1, TTYH1, LRRC4B, B3GAT1, FEZ1, FAM107A, ADORA1, PPP2R2C, VSTM2B,
CADM2, MEGF10, SLC6A1, MTURN, MIR9-1HG, TNR, WASF3, PTPRZ1, DCLK2, GAREM2, RAB11FIP4, LHFPL3, APC2, FAM171B, PSD2, GPR37L1, PPP2R2B, LSAMP, ANKS1B, SYT11, HCN2, ASIC1, PAAF1, GRID1, CRB2,
WDFY3-AS2, DPYSL2, MED29, PCYT1B, FAM171A1, LINC01102, TRIM2, TPPP, ARHGEF26-AS1, MLC1, YWHAE, FMN2, FBXO2, DSCAM, APLP1, RFTN2, LGI3, VXN, PHLPP1, KIF1A, PLPPR1, NR4A2, ITPK1, KCNIP1, SOX2,
TSR2, MMD2, DLG2, CORO2B, AGAP1, HHIPL1, CTNNA2, GABRG1, AIFM3, LIX1, MDGA2, LANCL2, GDF11, NDRG2, SEPTIN7, NDP, ELFN2, KIF5C, SFXN5, ADCYAP1R1, METRN, CASKIN1, CRB1, GET1, SPOCK3,
TMEM151A, OBI1-AS1, IL17D, ADGRB1, KIAA0930, GABRA2, CDIP1, SEPTIN4, ASPNAT, SLITRK2, NCAN, SHISA7, DDAH1, BDNF-AS, HIPK2, ENHO, NKAIN4, IGIP, SMIM45, DLL3, NR2E1, SLC25A18, ADCY8, NRG3, SEPTIN8,
BRSK1, PTPRA, SLC24A2, GMFB, NCAM2, HSD11B1L, ACBD7, SLC1A3, GPR85, DEAF1, GRIK4, TUBB2B, LINC00641, ASTN1, FAM219A, PALM, SNPH, JAKMIP2, TTBK1, HDHD2, CPNE6, BRINP1, DSCAML1, SCG3, CA11,
FAIM2, USP46, PAQR8, TMEM229A, RAP2A, CHST10, DTNA, MAPK10, LLGL1, RAB40B, SOX8, TCEAL7, JPH3, FGF1, DIPK1C, MAGI2, AMZ1, STOX1, NORAD, FXYD7, TMEM132A, LINC02123, AQP4, MAP3K10, LMTK3,
PRR18, LGI1, QDPR, GRIA3, SLCO1A2, STMN4, NIPA1, ATP1B2, HAGHL, KIRREL3, ATP6V0E2, RNF220, SERP2, STMN3, SHTN1, FRMD5, ADGRB2, EPB41L1, TSPAN7, FAM169A, LRRTM2, FSD1, CEP15, ALDOC, BEX4,
MAP1A, CEND1, KIF6, TBCB, NTRK2, HMX1, TSC22D4, SEPTIN3, B4GALNT4, THRA, SLC48A1, LINC00320, PEX5L, POLR3H, ARL6IP1, TULP4, SLC1A2, WSB2, PPFIA2, DPF1, ROM1, DNAJC6, PRTFDC1, FOXG1, NIM1K,
TMEFF2, BCAS1, ADAP1, PRKACB, SNN, LRRC3B, CPE, APBA1, TMEM235, AJAP1, ABI2, NACAD, KCNJ9, PSRC1, AHCYL1, NTSR2, SLAIN1, SLC18B1, LINC01122, RNF208, RUNDC3A, GOLGA7, CDK2AP1, PDE6B, GPM6A,
CCDC106, DLGAP3, NRCAM, REEP2, PPP2CB, SNX32, GDAP1, ZDHHC22, NACC2, MRO, SNTG1, LRP1B, ACSL6, LHX2, CNTNAP2, SERINC1, NECAB1, ATAT1, KIAA0319, HDDC2, LANCL1, MCF2L2, RASL10A, MORN4, ZNF428

Transcription factor: POU3F3 (POU class 3 homeobox 3)
